Organism: Mus musculus (genes given as human orthologs)
Source: Harmonizome dataset IMPC Knockout Mouse Phenotypes
Set type: phenotype
Association: gene-phenotype associations from phenotyping studies of knockout mice
Measurement: association by various assays depending on phenotype

Genes (185):
ABHD11 ABHD17C ACOT2 ACTG1 ACVR2A ADAMTS6 ADSL AFF4 AKAP13 ALDH1A3 ALOXE3 AMBN ANAPC15 ANKRD52 AP1S2 APBB2 ASPHD1 AXIN2 BBS1 BEX3 BMP4 BTBD7 C1QTNF1 C1QTNF12 CAND1
CCBE1 CCDC186 CDH10 CDK4 CDS1 CEP135 CEP97 CHRND CHST2 CHSY1 CHUK CNNM2 CNPY4 COMMD3-BMI1 COX6B1 CUTA CWC22 CXCR4 DHCR7 DHX8 DLG5 DLGAP1 DNAJC5G DNASE1L3 DNM1
DNMT3B DYNC1LI1 DZIP1L EEF1D EXTL3 FAF2 FAM53A FFAR3 FGD1 FGFR1OP2 FOXE3 FSD2 GABPA GINS4 GIPC3 GNA15 GNE GP2 GPATCH3 GRM3 GRTP1 HACD1 HACD3 HMOX1 ID3
KBTBD12 KGD4 KLK13 KRT14 LHFPL6 LRP1 LUC7L MAB21L2 MAF MARK4 MBD6 MCL1 MCTS1 MED13L MEIS3P2 MELTF MINK1 MLLT10 MMACHC MORC4 MS4A4E MTHFD2 MVK MYB MYDGF
NAA10 NALCN NAV3 NLRP1 NMNAT2 OPRL1 PAH PAX6 PCCB PCGF3 PCNT PDCD6IP PDCD7 PDE11A PDK2 PEX19 PEX6 PHGDH PJA1 PLA2G2F PLCB1 PMPCA PNKP POLE2 PPIA
PRDM4 PSPH PTP4A1 PVRIG PYGO2 RAB11FIP2 RAC1 RB1CC1 RBBP4 RBM22 REXO1 RGL1 RNF168 RTL5 SFMBT2 SHROOM3 SLC12A5 SLC4A8 SLIT2 SMG5 SNAI2 SNX3 SOX14 SPPL3 SPRED3
SPTAN1 SSR1 STAG1 STIM1 SZT2 TACSTD2 TAGAP TBR1 TBX1 TBX3 TCF21 TCTN1 TDO2 TGFBR3 TMC7 TMEM209 TOGARAM1 TOP2A TRAK2 UBL7 UBR2 UFSP2 UGT1A6 VANGL2 VCAN
VPS26C VWC2L WDR62 XPO1 XPO4 XPO5 YIPF6 ZC3H11B ZC3H12B ZC3H4

Set: microphthalmia
